GO term: growing cell tip
Species: Aspergillus nidulans FGSC A4
Database: Gene Ontology annotations
Description: The region at either end of the longest axis of a cylindrical or elongated cell, where polarized growth occurs.
Identifier: GO:0035838
Synonyms: growing cell end
Parent terms: is a site of polarized growth; is a cell tip
Child terms with annotated genes: old growing cell tip (2); new growing cell tip (3); cell cortex of growing cell tip (1); plasma membrane of growing cell tip (1)
Aspect: cellular component
Evidence codes: IBA biological aspect of ancestor; IEA electronic annotation

Genes annotated directly (2):
- palI: is active in, IBA
- capA (adenylate cyclase-binding protein): is active in, IEA

Further genes annotated to more specific terms (4):
ANIA_03691, ANIA_06685, kin1, rho2
